# Myoglobinuria

Organism: Homo sapiens
Source: Human Phenotype Ontology gene annotations

Presence of myoglobin in the urine.

Genes with this phenotype in their diseases (24):
- ISCU (iron-sulfur cluster assembly enzyme): hereditary myopathy with lactic acidosis due to ISCU deficiency (OMIM:255125)
- PHKG2 (phosphorylase kinase catalytic subunit gamma 2): Glycogen storage disease due to liver phosphorylase kinase deficiency (ORPHA:264580, occasional)
- ANO5 (anoctamin 5): Anoctamin-5-related limb-girdle muscular dystrophy R12 (ORPHA:206549, occasional)
- PHKG1 (phosphorylase kinase catalytic subunit gamma 1): Glycogen storage disease due to muscle phosphorylase kinase deficiency (ORPHA:715, occasional)
- HADH (hydroxyacyl-CoA dehydrogenase): 3-hydroxyacyl-CoA dehydrogenase deficiency (OMIM:231530); Hyperinsulinism due to short chain 3-hydroxylacyl-CoA dehydrogenase deficiency (ORPHA:71212, very rare)
- RYR1 (ryanodine receptor 1): Malignant hyperthermia of anesthesia (ORPHA:423, occasional); malignant hyperthermia, susceptibility to, 1 (OMIM:145600)
- PGAM2 (phosphoglycerate mutase 2): Glycogen storage disease due to phosphoglycerate mutase deficiency (ORPHA:97234, frequent); glycogen storage disease due to phosphoglycerate mutase deficiency (OMIM:261670)
- HADHA (hydroxyacyl-CoA dehydrogenase trifunctional multienzyme complex subunit alpha): mitochondrial trifunctional protein deficiency 1 (OMIM:609015)
- ALDOA (aldolase, fructose-bisphosphate A): Glycogen storage disease due to aldolase A deficiency (ORPHA:57, occasional)
- PHKA1 (phosphorylase kinase regulatory subunit alpha 1): Glycogen storage disease due to muscle phosphorylase kinase deficiency (ORPHA:715, occasional)
- PHKB (phosphorylase kinase regulatory subunit beta): Glycogen storage disease due to liver and muscle phosphorylase kinase deficiency (ORPHA:79240, very rare)
- PYGM (glycogen phosphorylase, muscle associated): glycogen storage disease V (OMIM:232600, 101/202)
- LPIN1 (lipin 1): myoglobinuria, acute recurrent, autosomal recessive (OMIM:268200, 8/8)
- DMD (dystrophin): Becker muscular dystrophy (ORPHA:98895, very frequent)
- CACNA1S (calcium voltage-gated channel subunit alpha1 S): Malignant hyperthermia of anesthesia (ORPHA:423, occasional)
- HADHB (hydroxyacyl-CoA dehydrogenase trifunctional multienzyme complex subunit beta): mitochondrial trifunctional protein deficiency 2 (OMIM:620300, 1/5)
- SGCB (sarcoglycan beta): Beta-sarcoglycan-related limb-girdle muscular dystrophy R4 (ORPHA:119, occasional)
- PGK1 (phosphoglycerate kinase 1): Glycogen storage disease due to phosphoglycerate kinase 1 deficiency (ORPHA:713, frequent)
- ATP2A2 (ATPase sarcoplasmic/endoplasmic reticulum Ca2+ transporting 2): Rhabdomyolysis 2 (OMIM:621236, 15/15)
- LDHA (lactate dehydrogenase A): glycogen storage disease due to lactate dehydrogenase M-subunit deficiency (OMIM:612933)
- PHKA2 (phosphorylase kinase regulatory subunit alpha 2): Glycogen storage disease due to liver phosphorylase kinase deficiency (ORPHA:264580, occasional)
- FDX2 (ferredoxin 2): mitochondrial myopathy, episodic, with optic atrophy and reversible leukoencephalopathy (OMIM:251900, 1/1)
- TANGO2 (transport and golgi organization 2 homolog): recurrent metabolic encephalomyopathic crises-rhabdomyolysis-cardiac arrhythmia-intellectual disability syndrome (OMIM:616878, 2/2)
- CPT2 (carnitine palmitoyltransferase 2): Carnitine palmitoyl transferase II deficiency, myopathic form (ORPHA:228302, very frequent); Carnitine palmitoyl transferase II deficiency, severe infantile form (ORPHA:228305, frequent); Carnitine palmitoyl transferase II deficiency, neonatal form (ORPHA:228308, very frequent); 1 more

Genes in whose patients this phenotype was looked for and not seen (1):
- MLIP (muscular LMNA interacting protein): myopathy with myalgia, increased serum creatine kinase, and with or without episodic rhabdomyolysis 1 (OMIM:620138, 0/1)

Further genes annotated to more specific terms (10):
- MT-CO3 (mitochondrially encoded cytochrome c oxidase III)
- ACADVL (acyl-CoA dehydrogenase very long chain)
- OBSCN (obscurin, cytoskeletal calmodulin and titin-interacting RhoGEF)
- PFKM (phosphofructokinase, muscle)
- MT-CO1 (mitochondrially encoded cytochrome c oxidase I)
- COQ2 (coenzyme Q2, polyprenyltransferase)
- APTX (aprataxin)
- ENO3 (enolase 3)
- FKRP (fukutin related protein)
- CRPPA (CDP-L-ribitol pyrophosphorylase A)

Identifier: HP:0002913
Parent terms: is a Abnormal urine metabolite level
Child terms with annotated genes: Recurrent myoglobinuria (8); Exercise-induced myoglobinuria (13)
